Organism: Homo sapiens
Source: Harmonizome dataset GO Biological Process Annotations 2025
Set type: biological process
Association: gene-biological process associations from curated gene annotations
Measurement: association by literature curation

Genes (34):
- PRKCB (protein kinase C beta)
- RFTN1 (raftlin, lipid raft linker 1)
- CTLA4 (cytotoxic T-lymphocyte associated protein 4)
- BTK (Bruton tyrosine kinase)
- PLCG2 (phospholipase C gamma 2)
- CD79B (CD79b molecule)
- MNDA (myeloid cell nuclear differentiation antigen)
- SYK (spleen associated tyrosine kinase)
- ITK (IL2 inducible T cell kinase)
- BMX (BMX non-receptor tyrosine kinase)
- BAX (BCL2 associated X, apoptosis regulator)
- BLK (BLK proto-oncogene, Src family tyrosine kinase)
- CD38 (CD38 molecule)
- VAV3 (vav guanine nucleotide exchange factor 3)
- BANK1 (B cell scaffold protein with ankyrin repeats 1)
- CD19 (CD19 molecule)
- PTPRC (protein tyrosine phosphatase receptor type C)
- MEF2C (myocyte enhancer factor 2C)
- IGL (immunoglobulin lambda locus)
- NFAM1 (NFAT activating protein with ITAM motif 1)
- CD79A (CD79a molecule)
- BLNK (B cell linker)
- LIME1 (Lck interacting transmembrane adaptor 1)
- NCKAP1L (NCK associated protein 1 like)
- SLC7A8 (solute carrier family 7 member 8)
- MS4A1 (membrane spanning 4-domains A1)
- BCL2 (BCL2 apoptosis regulator)
- SH2B2 (SH2B adaptor protein 2)
- BCAR1 (BCAR1 scaffold protein, Cas family member)
- TEC (tec protein tyrosine kinase)
- CLSTN1 (calsyntenin 1)
- NFATC2 (nuclear factor of activated T cells 2)
- PLEKHA1 (pleckstrin homology domain containing A1)
- LCK (LCK proto-oncogene, Src family tyrosine kinase)

Gene set: B cell receptor signaling pathway
A series of molecular signals initiated by the cross-linking of an antigen receptor on a B cell. (Gene Ontology, GO_0050853)
Link: http://amigo.geneontology.org/amigo/term/GO:0050853
